mast cell chemotaxis
Homo sapiens, Gene Ontology annotations

The movement of a mast cell in response to an external stimulus.

Identifier: GO:0002551
Parent terms: is a leukocyte chemotaxis; is a mast cell migration
Aspect: biological process
Evidence codes: IDA direct assay; IEA electronic annotation; TAS traceable author statement

Genes annotated directly (4):
- KIT (KIT proto-oncogene, receptor tyrosine kinase): involved in, IDA PMID:20100931
- PIK3CD (phosphatidylinositol-4,5-bisphosphate 3-kinase catalytic subunit delta): involved in, TAS PMID:20940048
- CHGA (chromogranin A): involved in, IDA PMID:21214543
- CCL11 (C-C motif chemokine ligand 11): involved in, IEA
